Notch signaling pathway involved in arterial endothelial cell fate commitment
Sus scrofa, Gene Ontology annotations

The series of molecular signals initiated by binding of an extracellular ligand to a Notch receptor on the surface of the target cell and contributing to the commitment of a cell to an arterial endothelial cell fate.

Identifier: GO:0060853
Synonyms: Notch signalling pathway involved in arterial endothelial cell fate commitment
Parent terms: is a Notch signaling pathway; part of arterial endothelial cell fate commitment
Aspect: biological process
Evidence codes: IEA electronic annotation

Genes annotated directly (1):
- DLL1 (delta like canonical Notch ligand 1): involved in, IEA
